# male germ-line sex determination

Organism: Macaca mulatta
Source: Gene Ontology annotations
Aspect: biological process
Evidence codes: ISS sequence or structural similarity

The determination of sex and sexual phenotype in a male organism's germ line.

Genes annotated directly (1):
- SOX9 (SRY-box transcription factor 9): involved in, ISS

Identifier: GO:0019100
Parent terms: is a primary sex determination, germ-line; is a germ-line sex determination; is a male sex determination
